Organism: Homo sapiens
Source: LncTarD

Negatively regulated targets (2):
- CLRN1-AS1 (CLRN1 antisense RNA 1): Prolactinoma, transcriptional regulation, WNT/beta-catenin signaling pathway(+);cell proliferation(+);apoptosis process(-);cell autophagy(+); PMID 31235696
- HCG11 (HLA complex group 11): Malignant glioma, transcriptional regulation, cell proliferation(+);cell cycle(+);apoptosis process(-); PMID 31310044

Regulator (lncRNA or gene): FOXP1 (forkhead box P1)
